Organism: Homo sapiens
Source: Harmonizome dataset GO Biological Process Annotations 2025
Set type: biological process
Association: gene-biological process associations from curated gene annotations
Measurement: association by literature curation

Genes (8):
- CDX2 (caudal type homeobox 2)
- GATA4 (GATA binding protein 4)
- GATA5 (GATA binding protein 5)
- GATA6 (GATA binding protein 6)
- IL6ST (interleukin 6 cytokine family signal transducer)
- NPY (neuropeptide Y)
- PYY (peptide YY)
- SRC (SRC proto-oncogene, non-receptor tyrosine kinase)

Set: intestinal epithelial cell differentiation
The process in which a relatively unspecialized cell acquires specialized features of a columnar/cuboidal epithelial cell of the intestine. (Gene Ontology, GO_0060575)
Link: http://amigo.geneontology.org/amigo/term/GO:0060575
